Organism: Bos taurus
Source: Gene Ontology annotations
Aspect: biological process
Evidence codes: IEA electronic annotation

Genes annotated directly (1):
- HIPK2 (homeodomain interacting protein kinase 2): involved in, IEA

GO term: lens induction in camera-type eye
Signaling at short range between the head ectoderm and the optic vesicle that results in the head ectoderm forming a lens.
Identifier: GO:0060235
Parent terms: is a developmental induction; part of lens morphogenesis in camera-type eye
